FNBP4 (Homo sapiens): relations recorded in curated interaction databases

FNBP4 interacts with ACTC1 (BioGRID) [PMID 30890647]; AMY1A (BioGRID) [PMID 33961781]; AMY1B (BioGRID) [PMID 33961781]; AMY1C (BioGRID) [PMID 33961781]; ARHGAP12 (BioGRID) [PMID 33961781]; ATG16L1 (BioGRID) [PMID 30196744]; BAG1 (BioGRID) [PMID 33961781]; BAG2 (BioGRID) [PMID 33961781]; BDH2 (BioGRID) [PMID 33961781]; BRCA1 (BioGRID) [PMID 32290274]; CEP135 (IntAct) [PMID 35709258]; CHD3 (BioGRID) [PMID 28977666]; CHD4 (BioGRID) [PMID 28977666]; CRNN (BioGRID) [PMID 33961781]; CSNK2A1 (IntAct/BioGRID) [PMID 22113938]; DDX17 (IntAct/BioGRID) [PMID 28514442, 33961781]; DGKZ (BioGRID) [PMID 33961781]; DHX8 (BioGRID) [PMID 34079125]; DNAJB1 (BioGRID) [PMID 33957083]; DNAJC17 (BioGRID) [PMID 33957083]; DNAJC9 (BioGRID) [PMID 33957083]; DOT1L (BioGRID) [PMID 35850772]; EFTUD2 (BioGRID) [PMID 28515276]; EPB41L2 (BioGRID) [PMID 35831314]; EWSR1 (BioGRID) [PMID 24999758].
FNBP4 interacts with FGF12 (BioGRID) [PMID 33961781]; FYN (HPRD) [PMID 10744724]; GPS1 (BioGRID) [PMID 35831314]; H2BC21 (IntAct/BioGRID) [PMID 30021884]; H4C1 (BioGRID) [PMID 30804502]; H4C11 (BioGRID) [PMID 30804502]; H4C12 (BioGRID) [PMID 30804502]; H4C13 (BioGRID) [PMID 30804502]; H4C14 (BioGRID) [PMID 30804502]; H4C15 (BioGRID) [PMID 30804502]; H4C16 (BioGRID) [PMID 30804502]; H4C2 (BioGRID) [PMID 30804502]; H4C3 (BioGRID) [PMID 30804502]; H4C4 (BioGRID) [PMID 30804502]; H4C5 (BioGRID) [PMID 30804502]; H4C6 (BioGRID) [PMID 30804502]; H4C8 (BioGRID) [PMID 30804502]; H4C9 (BioGRID) [PMID 30804502]; HNRNPL (BioGRID) [PMID 28611215]; HSCB (IntAct) [PMID 24606901]; HSPA1A (BioGRID) [PMID 33961781]; HSPA1B (BioGRID) [PMID 33961781]; HSPA2 (BioGRID) [PMID 33961781]; HSPA7 (BioGRID) [PMID 33961781]; HTT (IntAct) [PMID 17500595].
FNBP4 interacts with ITSN1 (BioGRID) [PMID 22558309]; ITSN2 (BioGRID) [PMID 22558309]; JUN (IntAct) [PMID 25609649]; KHDRBS1 (IntAct/BioGRID/HPRD) [PMID 10748127, 11604498]; LBR (HPRD) [PMID 10744724]; LGR4 (BioGRID) [PMID 24639526]; LURAP1 (BioGRID) [PMID 33961781]; LYZ (BioGRID) [PMID 33961781]; MEN1 (BioGRID) [PMID 35850772]; MOV10 (BioGRID) [PMID 22658674]; MTUS1 (BioGRID) [PMID 33961781]; NUP50 (BioGRID) [PMID 34079125]; NXF1 (BioGRID) [PMID 22658674]; PLGRKT (IntAct/BioGRID) [PMID 29568061]; PLXNA2 (IntAct/BioGRID/HPRD) [PMID 12421765]; PRPF19 (BioGRID) [PMID 29395067]; PRPF40A (BIND/IntAct/BioGRID/HPRD) [PMID 15231748, 33961781]; RAF1 (BioGRID) [PMID 36244648]; RBM39 (BioGRID) [PMID 35271311]; SAP30 (BioGRID) [PMID 35831314]; SIRT6 (BioGRID) [PMID 34244565]; SNRPB (BioGRID) [PMID 11604498]; SPRR3 (BioGRID) [PMID 33961781]; SYNJ1 (HPRD) [PMID 11292345]; TGM1 (BioGRID) [PMID 33961781].
FNBP4 interacts with TRAP1 (BioGRID) [PMID 33961781]; TRIM25 (BioGRID) [PMID 29117863]; TRIM67 (BioGRID) [PMID 36215168]; ZC3H18 (IntAct/BioGRID) [PMID 28514442, 29298432, 33961781]; ZRANB1 (BioGRID) [PMID 35944360].